Disease: Noonan-Like Syndrome With Loose Anagen Hair
Species: Homo sapiens
Database: DisGeNET, all sources
UMLS: C3501846
Class: Disease or Syndrome

Score 0.3 or more (19):
SHOC2, PPP1CB, BRAF, HRAS, KRAS, NRAS, MAP2K1, MAP2K2, PTPN11, RAF1, RASA1, RASA2, RIT1, RRAS, SOS1, SOS2, LZTR1, MRAS, A2ML1

Score below 0.1, mostly text-mined (3):
GH1 MAPK3 DSG4
